Gene list: wee1
Organism: Homo sapiens
Source: Harmonizome dataset GeneRIF Biological Term Annotations
Set type: biological term
Association: gene-biological term associations from literature-supported statements describing functions of genes
Measurement: association by literature curation
WEE1 G2 checkpoint kinase. This gene encodes a nuclear protein, which is a tyrosine kinase belonging to the Ser/Thr family of protein kinases. This protein catalyzes the inhibitory tyrosine phosphorylation of CDC2/cyclin B kinase, and appears to coordinate the transition between DNA replication and mitosis by protecting the nucleus from cytoplasmically activated CDC2 kinase. [provided by RefSeq, Jul 2008] (NCBI Entrez Gene Database, 7465)

Genes (39):
- MIR128-1 (microRNA 128-1)
- ATR (ATR checkpoint kinase)
- PLK1 (polo like kinase 1)
- CDC14A (cell division cycle 14A)
- FGF14 (fibroblast growth factor 14)
- ATM (ATM serine/threonine kinase)
- AURKB (aurora kinase B)
- PKMYT1 (protein kinase, membrane associated tyrosine/threonine 1)
- CDC20 (cell division cycle 20)
- CCNE1 (cyclin E1)
- CDK1 (cyclin dependent kinase 1)
- MIRLET7A1 (microRNA let-7a-1)
- ELAVL1 (ELAV like RNA binding protein 1)
- WEE1 (WEE1 G2 checkpoint kinase)
- KLF2 (KLF transcription factor 2)
- MIR195 (microRNA 195)
- CDK2 (cyclin dependent kinase 2)
- CDK4 (cyclin dependent kinase 4)
- CRK (CRK proto-oncogene, adaptor protein)
- CSNK2B (casein kinase 2 beta)
- MIR497 (microRNA 497)
- CHEK1 (checkpoint kinase 1)
- CCND1 (cyclin D1)
- CCNA2 (cyclin A2)
- NRAS (NRAS proto-oncogene, GTPase)
- HSP90AA1 (heat shock protein 90 alpha family class A member 1)
- USP44 (ubiquitin specific peptidase 44)
- EME1 (essential meiotic structure-specific endonuclease 1)
- ABL1 (ABL proto-oncogene 1, non-receptor tyrosine kinase)
- USP50 (ubiquitin specific peptidase 50)
- XPO1 (exportin 1)
- GDE1 (glycerophosphodiester phosphodiesterase 1)
- AKT1 (AKT serine/threonine kinase 1)
- SCN8A (sodium voltage-gated channel alpha subunit 8)
- BRAF (B-Raf proto-oncogene, serine/threonine kinase)
- MUS81 (MUS81 structure-specific endonuclease subunit)
- DOCK1 (dedicator of cytokinesis 1)
- CDC34 (cell division cycle 34, ubiquitin conjugating enzyme)
- MIR381 (microRNA 381)
